neuronal action potential (GO:0019228)
Mus musculus, miEAA, GO Annotations indirect mature

microRNAs (128):
mmu-let-7b-5p, mmu-miR-105, mmu-miR-1187, mmu-miR-1192, mmu-miR-1195, mmu-miR-1197-3p, mmu-miR-1199-5p, mmu-miR-122-5p, mmu-miR-124-3p, mmu-miR-125b-2-3p, mmu-miR-128-3p, mmu-miR-129-1-3p, mmu-miR-129-2-3p, mmu-miR-129-5p, mmu-miR-130a-3p, mmu-miR-130b-3p, mmu-miR-136-5p, mmu-miR-139-5p, mmu-miR-145a-5p, mmu-miR-148a-3p, mmu-miR-148b-3p, mmu-miR-149-5p, mmu-miR-150-5p, mmu-miR-152-3p, mmu-miR-15a-5p,
mmu-miR-17-5p, mmu-miR-181a-5p, mmu-miR-188-5p, mmu-miR-1896, mmu-miR-1897-5p, mmu-miR-1927, mmu-miR-194-5p, mmu-miR-1958, mmu-miR-1971, mmu-miR-1981-5p, mmu-miR-199a-5p, mmu-miR-19a-3p, mmu-miR-19b-3p, mmu-miR-216a-5p, mmu-miR-216b-5p, mmu-miR-223-3p, mmu-miR-24-3p, mmu-miR-26a-5p, mmu-miR-291a-3p, mmu-miR-294-3p, mmu-miR-295-3p, mmu-miR-297a-5p, mmu-miR-297b-3p, mmu-miR-301a-3p, mmu-miR-301b-3p,
mmu-miR-302a-3p, mmu-miR-302b-3p, mmu-miR-302d-3p, mmu-miR-3071-5p, mmu-miR-3087-3p, mmu-miR-3089-5p, mmu-miR-30e-5p, mmu-miR-3105-3p, mmu-miR-3106-5p, mmu-miR-3110-5p, mmu-miR-324-3p, mmu-miR-327, mmu-miR-329-3p, mmu-miR-335-3p, mmu-miR-340-5p, mmu-miR-344-3p, mmu-miR-344c-3p, mmu-miR-3470b, mmu-miR-3471, mmu-miR-3473c, mmu-miR-3475-3p, mmu-miR-34b-5p, mmu-miR-362-3p, mmu-miR-362-5p, mmu-miR-370-3p,
mmu-miR-374c-5p, mmu-miR-3961, mmu-miR-425-5p, mmu-miR-451a, mmu-miR-466a-3p, mmu-miR-466a-5p, mmu-miR-466d-3p, mmu-miR-466d-5p, mmu-miR-466e-3p, mmu-miR-466e-5p, mmu-miR-466f-3p, mmu-miR-466h-5p, mmu-miR-466i-3p, mmu-miR-466i-5p, mmu-miR-466j, mmu-miR-466k, mmu-miR-466l-5p, mmu-miR-466m-5p, mmu-miR-466n-3p, mmu-miR-466n-5p, mmu-miR-466p-5p, mmu-miR-466q, mmu-miR-467f, mmu-miR-467g, mmu-miR-493-3p,
mmu-miR-495-3p, mmu-miR-509-5p, mmu-miR-5114, mmu-miR-5119, mmu-miR-5124a, mmu-miR-5125, mmu-miR-5127, mmu-miR-5133, mmu-miR-5135, mmu-miR-539-5p, mmu-miR-541-5p, mmu-miR-546, mmu-miR-666-3p, mmu-miR-669c-3p, mmu-miR-669f-3p, mmu-miR-669m-3p, mmu-miR-669m-5p, mmu-miR-672-3p, mmu-miR-706, mmu-miR-710, mmu-miR-743a-3p, mmu-miR-743b-3p, mmu-miR-758-3p, mmu-miR-7b-5p, mmu-miR-878-5p,
mmu-miR-883b-5p, mmu-miR-9-5p, mmu-miR-99b-5p
